GO term: long-chain fatty acid import into peroxisome
Species: Homo sapiens
Database: Gene Ontology annotations
Description: The directed movement of a long-chain fatty acid into a peroxisome. A long-chain fatty acid has an aliphatic tail containing 13 to 22 carbons.
Identifier: GO:0015910
Synonyms: peroxisomal long-chain fatty acid import; peroxisomal long-chain fatty acid uptake
Parent terms: is a long-chain fatty acid transport; is a peroxisomal membrane transport; is a intracellular lipid transport; is a fatty acid transmembrane transport
Aspect: biological process
Evidence codes: IBA biological aspect of ancestor; IEA electronic annotation; IGI genetic interaction; IMP mutant phenotype

Genes annotated directly (4):
- ABCD1 (ATP binding cassette subfamily D member 1): involved in, IGI with UniProtKB:P34230 PMID:18757502; IEA; IBA
- ABCD2 (ATP binding cassette subfamily D member 2): involved in, IBA
- ABCD3 (ATP binding cassette subfamily D member 3): involved in, IMP PMID:24333844; IEA; IBA
- ABCD4 (ATP binding cassette subfamily D member 4): involved in, IBA
